Organism: Caenorhabditis elegans
Source: Gene Ontology annotations
Aspect: molecular function
Evidence codes: IEA electronic annotation

Genes annotated directly (1):
- smg-2 (Regulator of nonsense transcripts 1): enables, IEA

GO term: 5'-3' RNA helicase activity
Unwinding of an RNA helix in the 5' to 3' direction, driven by ATP hydrolysis.
Identifier: GO:0032574
Synonyms: 5' to 3' RNA helicase activity; ATP-dependent 5' to 3' RNA helicase activity; ATP-dependent 5'-3' RNA helicase activity
Parent terms: is a RNA helicase activity
